ZNF467 (zinc finger protein 467)
Homo sapiens, ChEA3 tissue library, cervix

Content: genes co-expressed with the factor in samples of this tissue

Co-expressed genes (300):
NCF4, P2RY13, WIPF3, TLR5, CD300A, BID, CYSTM1, IL1R2, IFITM2, BLOC1S3, FCGR3B, PTPN22, XCL1, ATP1B4, HCLS1, RP11-229M1.2, CTD-2301A4.3, PILRA, DEFA1, RP11-153I24.5, CWC25, CIRSR, SYTL3, KLRB1, FYB1,
GPM6A, RP5-859M6.1, LCP2, RP11-347C18.1, CDH17, ST8SIA4, MTCO1P14, XCL2, MNDA, MTND4P30, RP11-745O10.4, NCALD, FTH1P10, CTD-3193K9.1, RGS18, RP11-157G21.2, RASSF2, CKLF, CHRNA6, FTH1P4, PSENEN, PTPN6, KCNJ2, ARMCX7P, LILRA6,
CIBAR1P2, CLEC2B, RPS6P25, IGSF6, C2orf80, ZNF302, JAML, AIF1, PHACTR1, IRF2, CSF3R, C1orf167, GMFB, ARHGAP15, NDUFC2-KCTD14, CD28, WAS, APBB1IP, RPL21P13, ZNF438, CMTM2, PRRG3, RPL31P11, RNASET2, HLA-DPA1,
TYROBP, NDUFA7, LSM3, GZMA, YWHAQP5, HLA-DOB, TAGAP, GNLY, CACNG2, TNFSF13B, RPL15P2, PRAM1, RP13-93L13.2, NRBF2, IFI30, MEFV, UQCR10, NMI, SCNM1, LST1, RP11-694O4.1, CCR1, GMFG, CASS4, CD14,
ALOX5AP, CSF2RB, GCA, FPR1, CD84, MPP1, MYO1F, RP11-231P20.2, CLEC4A, LY96, GLRX, AC016712.1, AC110926.4, HS3ST1, CXCR2, CD3D, CIROZ, SLAMF8, GIMAP1, MGST3, PROK2, CLEC7A, TNFRSF10C, SV2C, RNF149,
RP11-1046B16.1, TPRKB, FN3K, THEMIS2, LRG1, GPR65, B2M, ARHGDIB, ATP5F1EP2, RP11-466F5.6, FCGR1BP, RP1-228H13.1, LYN, SELL, RP3-522P13.1, MIOX, MYO15A, CXCL14, ATG3, COMT, CFAP68, RP11-215A21.2, TBXAS1, ZNF662, RPL35P5,
SLAMF6, NAMPTP1, ITGAX, RP11-45P15.2, MRPS33, LRRC69, LGALS4, RP11-1348G14.1, PLEK, ZNF790, ABC7-42404400C24.1, AC005752.10, PLBD1, LILRA5, FERMT3, SIGLEC15, NSRP1, PTGER4, SIRPB1, TBC1D7, RP11-26H16.1, NFE2, RPL21P127, RP11-864N7.2, COX7A2,
LCP1, ARHGAP9, FGL2, MAEA, RP11-69L16.5, RPL3P12, APOOL, RP11-925D8.3, S100A7, APOBR, IPCEF1, LCMT2, NSMCE1, RP11-492D6.3, ATP5PF, EVI2B, SERPINA1, LILRB2, RNASE1, LSM6, RPL7P6, VSTM1, ATP5F1E, NR1I3, RBX1,
RPL7P31, ACER1, PLAAT3, RP11-553N16.1, IGFLR1, IL17A, PTPRE, RPF2P1, CXCL16, GIMAP4, CTB-47B8.1, FCRL2, LITAF, GPR171, S100A7A, HCST, IL5RA, SIRPG, RP3-340B19.2, FCER1A, FCGR3A, RASSF5, HRH2, PTPRC, GAB3,
BNIP3P37, PI3, CKLF-CMTM1, BLVRA, CYBB, CORIN, CD2, H3-5, FADS6, RP11-685B14.1, CTC-484M2.1, RPS24P13, AQP9, SPATA17, CXCR2P1, RP11-346I3.2, FBXO6, CD52, CTD-2521M24.4, SLIRP, CH17-60O17.11, IGHVII-44-2D, ATAD3C, RPL21P44, IL10RB,
VNN2, CCL7, RPL24P8, IL2RG, MMP25, FOLR3, NACA4P, SVOP, OTUD1, HLA-DMA, RP11-612J15.3, CSTB, RP11-631M6.2, RGS10, DTHD1, APOBEC3D, PET100, RNASEK-C17orf49, AMZ2P1, HMGB1P8, SH3BGRL3, COX14, LRRK2, LAPTM5, FCGR1A,
CRIPT, RPL17-C18orf32, CARD17P, MKRN9P, TAF3, PSMA2, CORO1A, RP3-476K8.4, CA1, CD69, ARHGAP25, ZPR1, ISLR2, ANKRD12, RPS6P20, FABP1, RPS4XP2, AC068657.2, DBI, COX17, TRAT1, IQCF1, ZNF812P, NKG7, DYNC1I1
